Organism: Homo sapiens
Source: Harmonizome dataset TargetScan Predicted Nonconserved microRNA Targets
Set type: microRNA
Association: target gene-microRNA associations predicted using nonconserved miRNA seed sequences
Measurement: association by computational motif search

Genes (758):
COPA, PHLPP1, EFCAB13, EMC10, RRAS, CRISP2, PEX5, LRRC38, OR2B2, CLDN2, ABHD12B, MYOZ2, KCNJ9, NEU3, PNCK, EPB41L4B, CCNJL, IL4R, UGT3A1, TLNRD1, TM2D2, ST3GAL6, RFX4, SMAD6, RECQL5,
LRRC8E, RNF111, HIF3A, IMPA2, PABPC4, RBAK-RBAKDN, XPO7, FBXO5, CALCA, NUPR1, C10orf71, INKA2, ITSN2, RUSC2, CIDEB, RPL34, BTBD2, PRIM2, KRTAP12-3, TMEM106A, TSSK1B, GANAB, GRM3, CCL19, ASAP1,
PCDHGA5, POLR2M, ANTXR2, PCDHGC3, NDRG2, PCDHGC5, PCDHGC4, COL4A1, PCDHGB2, CLEC4D, KRTAP10-10, TFAP2E, KDM8, PCDHGA4, PCDHGA7, MAPK4, IDH3A, MAP3K13, RNASE13, SMIM24, SF3A3, PCDHGA8, TCF23, MYO6, GCOM1,
S1PR2, PCDHGA10, HCRT, PCDHGA2, PCDHGA3, PCDHGA1, PCDHGA6, ZNF251, PCDHGB1, COPZ2, RNF170, TRPC5, DUSP7, PHB2, DNAJC30, PCDHGB3, GCK, LDLRAD3, KPNB1, PCDHGA11, UNC5B, PCDHGA12, CX3CR1, SIDT2, TTLL6,
MYO9B, LRRC75A, SHISA2, OPRM1, ZNF524, PCDHGA9, POLR1G, TIFAB, CD99, ABHD14B, PCDHGB5, PCDHGB7, ARHGEF4, FCAMR, SMYD5, PCDHGB6, PCDHGB4, KLHDC8A, ATP5IF1, SLC35E2B, PKHD1, ZNF282, GPR17, HAS3, GTF2F1,
FBLIM1, SLC12A4, C2orf68, REM1, POLR3F, KCNMB1, SULF2, ZNF764, DVL3, IDO2, TRPM2, CDK10, MGRN1, SUV39H1, CABP4, CASTOR3P, SLC46A2, SLC26A9, USP21, TARS2, KALRN, MARVELD1, GPR78, ARSA, MMP19,
CBR4, ATAT1, AMOTL2, ARFGAP2, CYB561, DOK7, PRDM9, ADD2, CHMP6, SCRIB, USP7, RPL28, TSPAN14, SELL, SLC25A36, RTL8C, HS1BP3, ANO7, VWA3B, LRP1, GSG1L, GLTP, ISM2, SNTA1, GNB3,
HUNK, CCNF, UAP1L1, AQP9, ABT1, AP3M1, MGME1, TTC31, RGS11, CYB5R3, ST14, HNRNPAB, ABTB2, CELF1, STIMATE, MESP2, RAX, SOX17, SAA4, ASB5, SLC8A2, SEPTIN3, CYTH2, SLC8B1, SLC25A18,
CNGB1, CNNM1, TMEM201, PCNT, SLC43A2, GPR35, RBFOX2, SLC45A3, YIPF2, ARX, WDR5, SGTA, PHOX2A, TRIM63, ARSB, CD6, ZNF641, CRELD1, WSCD1, MED19, SAA2-SAA4, CLDN3, CACTIN, MOCS1, RASA3,
GJB7, DDB1, TRIM47, ATP10A, GLYR1, OSBPL7, TSPOAP1, GIPC3, CIROZ, NAB2, SOX13, AFAP1, TRIM9, MNT, MARCHF4, PPP6R3, PPP5C, DNAJB6, SEMA4A, PCSK6, SNAI3, CTDSP1, PYGB, SCNN1G, CC2D1A,
NECTIN2, C1orf115, FAM199X, NANOS2, TULP1, GBGT1, TRIM58, TRAPPC9, SPEF1, POM121L12, C18orf63, IFITM2, GPR3, URGCP, WASHC1, WNT7A, SERPINH1, CUX1, EFNA3, HS6ST1, HSPG2, CYP8B1, LSP1, TRAPPC14, TEAD2,
STRA13, UBAP1, GHDC, SMAD3, ZBTB47, ICOSLG, TSPAN11, SLC6A17, RET, PRKCD, MYO3B, PRKAR1B, IRF5, PDE7B, ZNF785, ICAM5, RIN3, NEUROD2, RIN1, GNPDA1, CEBPA, SLC7A1, KCNK15, HPSE2, SFRP5,
SLC25A45, RNF141, CABLES1, KIAA0319L, GSK3A, PLPBP, RXRB, DAB2IP, MBP, JCAD, ING4, AEN, CD24, PLCD3, ZNF346, TUSC1, ABR, PAK6-AS1, SLFN11, KCNIP2, OSM, PAIP2B, PIM3, ADAMTSL2, NRBP2,
LRRC15, ZNF579, LOC100506688, FOXN1, ADAMTS10, ACP3, ERCC1, ANKRD11, RABIF, MAP1A, TMEM130, TIGD6, ITGAL, SYT4, FLT1, HCN4, POLR2E, SLC9A1, CLBA1, SPN, ATP8B3, KCNT1, CD2BP2, CPSF7, ATG4B,
KIF1A, INHBE, EIF5AL1, CHPF, BCDIN3D, ATOSA, CPNE3, PRR5L, TYK2, MAML3, NEURL1B, PLD6, CYTH4, SEMA6C, LMTK3, PLA2G4E, TMEM185A, HSD11B2, PRPH2, XIRP1, SLCO2A1, FCRLA, KASH5, LOXHD1, KLK1,
CRACR2A, JADE2, PXN, ANGPTL2, MAVS, TSC1, CTSS, CRYZ, SOX12, XKR9, SELENON, MLLT6, TSPAN2, LY6E, TBC1D22B, FGD5, PMEL, CRACR2B, STK25, STX18, SLC12A7, ZNF26, GJB4, FOXA1, ARNT,
ADAMTS15, C2CD5, ZNF853, THBS1, PPM1F, TSPAN1, DOT1L, LARS2, CAPN15, NT5C2, KRT1, ZNF664-RFLNA, QSOX2, RELCH, PAPPA, GUCA2A, ITIH5, NXF3, SEC22C, CALU, ZBTB7C, TEAD3, PGAP6, TMEM187, TSPAN18,
PLEKHG5, DMWD, UBE2D4, NRXN2, ZMIZ1, LTAP1, RNF207, CAMTA1, SLC35F1, DLX2, RARA, SHOX, RFLNA, ABHD4, HSBP1, COLGALT2, LRRFIP1, APOBEC3C, SLC1A5, WBP4, GPSM1, SEC11A, CCDC169, CCL8, PACSIN1,
MMP13, TRIM28, TBC1D25, ANKRD1, IRAK4, CREBL2, ZNF440, POLR1D, HEYL, CPLX2, FKBP1A, FEZ1, ACSS1, TENM4, MPL, RASSF2, AKR1E2, NKAIN4, TMBIM6, PHF21B, GIGYF2, FBXO17, USP4, REST, SORCS2,
SLC13A3, PRR15, CPS1, IFRD1, HOXB5, ZNF629, DTX3L, MOCS3, GPN1, AK3, DPY19L1, PRM2, TBC1D9B, SH2D3A, APOC2, CLEC4M, PRKCG, SCML2, ALOX12, GPR12, EPB41L4A, GSS, SMYD1, ATP6V1A, ZNF862,
P2RX1, SIX5, XBP1, IREB2, NUDT16, SCRT2, TECPR2, PPM1H, RBM42, RBM41, KLHL7, UBL7, L1TD1, GDE1, FCHSD1, MKX, ZFP36L1, POLRMT, SLC25A42, PLK3, RIPK3, LOXL2, MND1, LIN37, CRLS1,
NAPB, ABLIM1, RAB6B, BCL2L15, GATA5, MYRF, PSMB8, TCAIM, C2orf72, NME4, OR51E1, CLVS1, PRPF38A, PLTP, TNFRSF11A, AK5, TRAM2, TP53AIP1, ETV5, SNRPE, LHFPL2, KIAA1210, MORN3, PLCB2, SLC39A1,
SPSB1, LZTR1, CFLAR, JPT2, SDC3, APLNR, CLCN7, GID4, RGL3, NMUR1, CCDC3, WFIKKN2, PAF1, NAP1L5, UNK, CTSB, CTSW, SPRY4, RASGRP4, EGFL7, NOS2, PRKAR2B, POP4, PNPLA5, ZNF75D,
FAM53C, PARL, CYP3A7, ZNF496, DMTN, ZNF512B, ACP4, GNG7, SLC25A28, TMEM26, EPN1, EFNA4, C1QTNF1, LRRC18, TERF2IP, PECR, DDX51, KIF4A, CNTNAP1, ADRA2B, SCUBE3, S1PR3, NBL1, USP9X, ARCN1,
UBL4A, ATF6B, DCP2, RING1, PROM1, SRGAP2, ITGA3, GOLGA6L6, C11ORF48, PLCB3, EEIG1, MICOS10-NBL1, DHH, THBD, KRT85, GLIPR2, METTL6, SPTB, BAAT, CNDP2, MECR, PPIL1, TLN1, FBLN5, C19orf38,
CDK18, NUTM2A, ELF4, AOC1, ZER1, RAB12, EOLA1, SIRPB1, MAN2B2, NKX2-8, ALDH4A1, TRPC5OS, TBC1D10C, GOLGA6L1, GPR108, TUSC2, LARP4B, AGT, TFR2, DHODH, EFTUD2, AFMID, SLC25A17, VTN, SERPINA10,
IL1RAP, ABCB8, ANTXR1, PDGFRB, PGAM5, MAPK8IP3, LOC100132146, PDE4C, STC2, CDK17, PARVB, NAA40, MYORG, RIN2, HAUS5, MED8, STAG3, PRPF40B, LETM1, GREM1, SLC28A1, TAGLN, FNDC9, WDR45, PHC2,
C5orf22, TMBIM1, GSPT1, SLC12A6, F12, MFGE8, ZNF81, TIPRL, NSUN5, SHISA9, CYP3A4, GUCA1B, FAM131B, NR1I2, GRB2, RBFA, CATSPERG, ISY1, RAB11FIP5, HM13, CRTC3, EXOC8, SYVN1, AWAT1, CAPN11,
CLASP1, PNPO, IL12RB2, SRCIN1, STK32B, AFDN, TOMM34, SLC36A1, TMEM127, NEK9, TNFRSF25, ALDH3B2, RAD9A, C19orf53, JRK, PARP12, FAM163A, ADAM12, CENPT, NFIA, MELTF, STN1, CYP20A1, EGFR, JUN,
FCRL6, CPNE2, NGB, CD209, MFRP, ANKRD24, ARAP2, IGFL4, GATD3, OPN4, THOC3, COL9A2, ELL, ABCD1, TEX44, IPPK, ADGRL1, ASPH, SEMA3D, TMEM87B, WDFY4, CFAP126, PEX14, C19orf25, DPH2,
C1QTNF5, NKPD1, GJB3, SPRN, WSCD2, GRIK5, ASAP3, SCLY

Gene set: hsa-miR-637
microRNA 637. microRNAs (miRNAs) are short (20-24 nt) non-coding RNAs that are involved in post-transcriptional regulation of gene expression in multicellular organisms by affecting both the stability and translation of mRNAs. miRNAs are transcribed by RNA polymerase II as part of capped and polyadenylated primary transcripts (pri-miRNAs) that can be either protein-coding or non-coding. The primary transcript is cleaved by the Drosha ribonuclease III enzyme to produce an approximately 70-nt stem-loop precursor miRNA (pre-miRNA), which is further cleaved by the cytoplasmic Dicer ribonuclease to generate the mature miRNA and antisense miRNA star (miRNA*) products. The mature miRNA is incorporated into a RNA-induced silencing complex (RISC), which recognizes target mRNAs through imperfect base pairing with the miRNA and most commonly results in translational inhibition or destabilization of the target mRNA. The RefSeq represents the predicted microRNA stem-loop. [provided by RefSeq, Sep 2009] (NCBI Entrez Gene Database, 693222)
Link: http://www.targetscan.org/cgi-bin/targetscan/vert_70/targetscan.cgi?mirg=hsa-miR-637
